Set: D341MED
Species: Homo sapiens
Database: Harmonizome dataset CCLE Cell Line Gene CNV Profiles
Description: disease: medulloblastoma (Cell Line Ontology, CLO_0002677)
Set type: cell line
Association: gene-cell line associations by copy number variation of gene across cell lines
Measurement: copy number variation by microarray

High copy number (19):
DNAAF11 MIR30B MIR30D COL22A1 LOC286094 TMEM71 PHF20L1 PEX7 ZFAT H2BW2 KHDRBS3 TMSB15B SCG5 H2BW1 NKAIN2 CASC8 POU5F1B HERC2P2 MYC

Low copy number (199):
DRP2, MGC27382, STYX, PSMC6, ACBD6, CYTH1, BMF, WASF3, TMEM236, ASAP1, MIR511, CYP1B1-AS1, FNDC3B, PSMD1, HTR2B, C2orf72, MRC1, FAM13A, R3HDM1, SPATA3-AS1, ARMC9, MIR4777, XG, MIR514A1, CNTNAP4,
CYP4F30P, MAVS, SPATA3, ALOX15, OR2T10, CFC1, OR2T11, LTBP1, MYO3B, COL6A5, MCTP2, ABR, RTL4, BIN1, HS1BP3, FAM66E, OVCA2, DPH1, MIR132, MIR212, OR1G1, OR1A2, CLUH, HIC1, OR1D2,
OR1A1, OR3A1, OR3A2, SNORD91A, SRR, TSR1, SNORD91B, MNT, PCCB, EVPLL, MIR1253, PAFAH1B1, OR1E2, OR1D4, OR3A3, OR1E1, SPATA22, ASPA, SERPINF2, TRPV3, RPA1, RYR3, MIR22HG, MIR22, TLCD2,
WDR81, METTL16, P2RX5, TAX1BP3, EMC6, P2RX5-TAX1BP3, BHLHA9, TRARG1, ATP2A3, P2RX1, MYBBP1A, GGT6, SPNS2, CAMKK1, RTN4RL1, HASPIN, OR3A4P, SHPK, TBC1D28, MYO1C, PITPNA-AS1, INPP5K, SCARF1, RILP, PRPF8,
MIEF2, SMCR8, OR1D5, ALKBH5, LLGL1, FLII, SERPINF1, SLC47A1, SMYD4, CRK, SLC43A2, MAPK7, B9D1, RNF112, MIR1180, MFAP4, FOXO3B, ZNF286B, SHMT1, MRM3, SGSM2, TOP3A, EPN2-IT1, EPN2-AS1, NCBP3,
CTNS, ALDH3A2, TRIM16L, SACK1G, AKAP10, DBIL5P, GEMIN4, TLCD3A, SMG6, SLC47A2, GLOD4, YWHAE, FBXW10, TVP23B, LIAT1, RFLNB, ATPAF2, DRG2, CYB5D2, PLD6, MYO15A, COPS3, SMTNL2, MIR33B, SREBF1,
SMCR5, PRPSAP2, EPN2, DRC3, NAIP, UBE2G1, ANKFY1, ULK2, TOM1L2, FLCN, OBI1-AS1, MED9, RASD1, TIMM22, PITPNA, ZZEF1, FAM106C, GID4, MPRIP, ZNF287, ZNF624, DOC2B, GUSBP9, MIR1288, UBB,
CENPV, MIR3183, VMO1, PSMB6, MINK1, GLTPD2, C17orf107, PLD2, CHRNE, TM4SF5, TRPV1, ENO3, RNF167, GP1BA, PFN1, SLC25A11, SPAG7, CAMTA2, INCA1, SLC52A1, KIF1C, PIMREG, AIPL1, PIGL
